Organism: Rattus norvegicus
Source: PathWhiz, Enrichment Map gene sets
Note: members projected from human orthologs

Genes (15):
- Mpc1 (mitochondrial pyruvate carrier 1)
- Eno1 (enolase 1)
- Mdh2 (malate dehydrogenase 2)
- Tpi1l2 (triosephosphate isomerase 1 like 2)
- Fbp2 (fructose-bisphosphatase 2)
- Bpgm (bisphosphoglycerate mutase)
- Galm (galactose mutarotase)
- Pck2 (phosphoenolpyruvate carboxykinase 2 (mitochondrial))
- G6pc3 (glucose 6 phosphatase catalytic subunit 3)
- Cad (carbamoyl-phosphate synthetase 2, aspartate transcarbamylase, and dihydroorotase)
- Pank4 (pantothenate kinase 4)
- Gapdhs (glyceraldehyde-3-phosphate dehydrogenase, spermatogenic)
- Slc2a13 (solute carrier family 2 member 13)
- Aldob (aldolase, fructose-bisphosphate B)
- Gpi (glucose-6-phosphate isomerase)

Pathway: Gluconeogenesis
Identifier: PW064594
